# mitochondrial glycyl-tRNA aminoacylation

Organism: Sus scrofa
Source: Gene Ontology annotations
Aspect: biological process
Evidence codes: IBA biological aspect of ancestor

The process of coupling glycine to glycyl-tRNA in a mitochondrion, catalyzed by glycyl-tRNA synthetase. In tRNA aminoacylation, the amino acid is first activated by linkage to AMP and then transferred to either the 2'- or the 3'-hydroxyl group of the 3'-adenosine residue of the tRNA.

Genes annotated directly (1):
- GARS1 (glycyl-tRNA synthetase 1): involved in, IBA

Identifier: GO:0070150
Parent terms: is a glycyl-tRNA aminoacylation; is a tRNA aminoacylation for mitochondrial protein translation
